FOXN3 (forkhead box N3)
Homo sapiens, ChEA3, GTEx co-expression library

Content: the 300 genes whose expression follows the factor's most closely across GTEx samples

Co-expressed genes (300):
FOXJ2, MED13L, CDYL, MID2, STAG1, LDAF1, ATF7, PIK3CA, KIF13A, MBNL1, SEC24B, TMEM43, EEF2K, CALCOCO1, LRCH1, AP4E1, PTPN14, FBXO28, ARID1B, SLAIN2, FBXO42, ZNF16, ZNF134, WDR70, MEF2A,
HBP1, ZNF649, MOB2, ZBTB16, EPC2, PBRM1, ASH1L, ZNF703, ZXDA, MEF2D, ZNF343, ZNF383, INO80, KDM3B, AEBP2, SHPRH, BICRAL, JAK2, CAPN7, KLHL20, CREBBP, SETBP1, ARNT, YAP1, FOXO3,
SETD7, RPRD2, ATXN1L, CTCF, ESYT2, CLIP1, DENND4C, MAP4K3, TAF3, ANO6, SNX21, HSBP1, COPE, UEVLD, DIAPH2, MMGT1, GPATCH1, CDKAL1, SMAD4, CEP68, PITPNM1, MPP7, FYCO1, LSM14A, RHPN1,
LNPEP, HOXA7, EEA1, PYCR3, TMEM237, SYF2, SMAD5, BCL9L, TMEM170A, CHKA, FANCE, PARD3, B9D1, LATS1, ZNF34, LONRF1, ROCK2, CNOT2, RAB3GAP1, SMG1, RHBDD2, RNF217, CWF19L2, ANKRD12, ZNF407,
TGFBRAP1, ATRX, TNS1, MBNL1-AS1, SETMAR, ACVR2A, PROKR1, HOXC-AS1, SETD2, ZNF71, PRIMPOL, ATAT1, SIRT1, UBE4B, EVC2, AAR2, ZNF416, CCDC24, CTDSPL, THUMPD2, EGFR, CPED1, CASP8AP2, IDE, EIF4EBP2,
MSRB3, MITF, ZBTB8A, PRDX5, RALBP1, DHX29, KLF11, ABCB10, CNDP2, ZXDB, UBXN11, BAIAP2-DT, ZRANB1, PUM1, ARHGAP10, ARMC8, UBA2, UPF2, ATG14, CHRAC1, ALKBH8, FHL1, RALGAPA1P1, ARIH1, CNBP,
KPNA6, FKBP2, ZNF362, ROCK1, PHC3, PIGQ, UBE3C, ATXN3, PNKD, NFIX, KLF8, NAF1, ABRAXAS1, RPA1, KCTD9, DPP7, BRD3, EIPR1, RRAGC, CSDE1, CFAP119, TMEM9, RIC1, PRKRA, THAP11,
NSMCE2, ZNF654, FEM1B, CHD9, KRR1, LPP, RORA, CASZ1, RBM27, LMOD1, PRKAB2, DNAJB6, ATL3, ZCCHC4, VPS13D, NIPBL, KDM7A, JMY, ARID5B, NUP54, PARD3B, SPEN, PDZRN3, ZNF322, G6PC3,
CCDC107, ZNF256, RAB4B, SVIL, TULP3, HOXA9, PABIR1, EPC1, SARAF, ZMIZ2, TAF5L, PSME3IP1, ZSCAN25, CWC22, SCAF8, VCL, DDX46, MCPH1, PITPNB, MAP3K20, BNIP2, GPNMB, ZSCAN21, MORC3, JAG1,
ZNF17, TAF10, IMMP2L, LINC00336, ATP7A, NFX1, KIF3B, ABCB8, DRC11, PRXL2B, PRKG1, ZNF623, CDC5L, ABRAXAS2, AHNAK2, TEAD3, GNG12, USF3, PCGF6, VPS26A, TAF1, SEC11C, NOTCH3, DIP2C, PTPRN2,
HOXC11, FZD7, PTPN21, LAMC1-AS1, SELENOH, NLK, ERC1, BARD1, ANGPTL1, ZNF354C, BTBD7, PPP1R26, HOXC9, SRGAP2C, SMG1P3, IQCE, ZNF791, SKI, XG, HIPK3, FBXL3, UNC45A, B3GALNT2, CDC73, BMPR1A,
PLEKHB2, NFIC, CRTC3, SIN3A, NCK1, WHAMM, TOB2, SMAD1, ADARB1, NUDT14, EBF1, SSBP4, C19orf25, AIRIM, FAM87B, NGDN, PPP1CB, KMT2E, RC3H2, SOS1, BECN1, LATS2, C16orf46, SSPN, PDCL3
